GO term: FAHFA hydrolase activity
Species: Mus musculus
Database: Gene Ontology annotations
Description: Catalysis of the hydrolysis of the ester bond in a fatty acid ester of a hydroxy fatty acid (FAHFA), yielding a free fatty acid and a hydroxy fatty acid. FAHFAs are a class of endogenous bioactive signaling lipids in which a fatty acid is esterified to a hydroxyl group on a second fatty acid backbone.
Identifier: GO:0120573
Synonyms: fatty-acid ester of hydroxy-fatty-acid hydrolase activity
Parent terms: is a carboxylic ester hydrolase activity
Aspect: molecular function
Evidence codes: IEA electronic annotation; ISO sequence orthology

Genes annotated directly (3):
- Adtrp (androgen dependent TFPI regulating protein): enables, IEA; ISO
- Aig1 (androgen-induced 1): enables, IEA; ISO
- Cel (carboxyl ester lipase): enables, IEA
